Organism: Homo sapiens
Source: Orphanet rare diseases and associated genes

Associated genes (1):
- HDAC6 (histone deacetylase 6): disease-causing germline mutation(s), PMID:20181727

Disease: X-linked dominant chondrodysplasia, Chassaing-Lacombe type
X-linked dominant chondrodysplasia Chassaing-Lacombe type is a rare genetic bone disorder characterized by chondrodysplasia, intrauterine growth retardation (IUGR), hydrocephaly and facial dysmorphism in the affected males.
Identifier: ORPHA:163966
Parent terms: is a Mesomelic and rhizo-mesomelic dysplasia; is a Multiple congenital anomalies/dysmorphic syndrome-intellectual disability; is a Genetic multiple congenital anomalies/dysmorphic syndrome-intellectual disability
